beta-glucosidase activity
Escherichia coli K-12, Gene Ontology annotations

Catalysis of the hydrolysis of terminal, non-reducing beta-D-glucose residues with release of beta-D-glucose.

Identifier: GO:0008422
Synonyms: beta-D-glucosidase activity; beta-glucoside glucohydrolase activity
Parent terms: is a glucosidase activity
Child terms with annotated genes: 6-phospho-beta-glucosidase activity (4)
Aspect: molecular function
Evidence codes: IBA biological aspect of ancestor; IDA direct assay; IEA electronic annotation

Genes annotated directly (4):
- ascB (cryptic 6-phospho-beta-glucosidase AscB): enables, IBA
- bglX (putative periplasmic glycoside hydrolase): enables, IDA PMID:8757730; IEA; IBA
- bglA (6-phospho-beta-glucosidase A): enables, IBA
- bglB (cryptic 6-phospho-beta-glucosidase B): enables, IBA

Further genes annotated to more specific terms (1):
- chbF (monoacetylchitobiose-6-phosphate hydrolase)
